# peroxisome biogenesis disorder 10A

Organism: Xenopus tropicalis
Source: Alliance of Genome Resources disease annotations
Evidence codes: IEA electronic annotation

A Zellweger syndrome that has material basis in homozygous mutation in the PEX3 gene on chromosome 6q24.

Associated genes (1):
- pex3 (peroxisomal biogenesis factor 3): implicated via orthology, IEA based on PEX3 (Hsa), Pex3 (Dme)

Identifier: DOID:0080484
Synonyms: PBD10A; peroxisome biogenesis disorder 10A (Zellweger)
Parent terms: is a peroxisomal biogenesis disorder; is a Zellweger syndrome
